abnormal ear development
Mus musculus, Mouse Genome Informatics, Mammalian Phenotype annotations of single-gene genotypes

developmental anomaly of any of the structures involved in the ear or vestibular system

Identifier: MP:0003938
Parent terms: is a abnormal ear morphology
Child terms with annotated genes: abnormal cochlear hair cell development (9); abnormal otic vesicle morphology (38); abnormal otic pit morphology (3); abnormal otic placode morphology (1); abnormal inner ear development (14); abnormal middle ear development (2); abnormal outer ear development (1)

Genes whose perturbation gives this phenotype (14):
- Lrig3 (leucine-rich repeats and immunoglobulin-like domains 3): Lrig3<Gt(LST016)Byg>/Lrig3<Gt(LST016)Byg> PMID:19004851
- Shank3 (SH3 and multiple ankyrin repeat domains 3): Shank3<tm2.2Yhj>/Shank3<tm2.2Yhj> PMID:27161151
- Lmo4 (LIM domain only 4): Lmo4<tm1Gan>/Lmo4<tm1Gan> PMID:19913004
- Kdf1 (keratinocyte differentiation factor 1): Kdf1<shd>/Kdf1<shd> PMID:24075906
- Chd7 (chromodomain helicase DNA binding protein 7): Chd7<Gt(S20-7E1)Sor>/Chd7<Gt(S20-7E1)Sor> PMID:20736290; Chd7<Gt(S20-7E1)Sor>/Chd7<+> PMID:20736290
- Vangl2 (VANGL planar cell polarity 2): Vangl2<Lp>/Vangl2<Lp>
- Rnd3 (Rho family GTPase 3): Rnd3<Gt(OST364657)Lex>/Rnd3<Gt(OST364657)Lex> PMID:21552537
- Nog (noggin): Nog<tm1Amc>/Nog<tm1Amc> PMID:9585504
- Tbx10 (T-box 10): Tbx10<Dc>/Tbx10<+> PMID:5297683
- Chrd (chordin): Chrd<tm1Emdr>/Chrd<tm1Emdr> PMID:10688202
- Fgfr2 (fibroblast growth factor receptor 2): Fgfr2<m1Sgg>/Fgfr2<m1Sgg> PMID:20503384; Fgfr2<m1Sgg>/Fgfr2<+> PMID:20503384
- Hmx2 (H6 homeobox 2): Hmx2<tm1Tlu>/Hmx2<tm1Tlu> PMID:11748138
- Bmp4 (bone morphogenetic protein 4): Bmp4<tm1Blh>/Bmp4<+> PMID:20233579
- Lmx1a (LIM homeobox transcription factor 1 alpha): Lmx1a<dr-10J>/Lmx1a<dr-10J>

Further genes annotated to more specific terms (54):
- Csk (c-src tyrosine kinase)
- Fgf20 (fibroblast growth factor 20)
- Pou4f3 (POU domain, class 4, transcription factor 3)
- Wt (waltzer-type)
- Pax8 (paired box 8)
- Srrm4 (serine/arginine repetitive matrix 4)
- Igf1 (insulin-like growth factor 1)
- Tcof1 (treacle ribosome biogenesis factor 1)
- Apaf1 (apoptotic peptidase activating factor 1)
- Csnk2a1 (casein kinase 2, alpha 1 polypeptide)
- Rdh10 (retinol dehydrogenase 10 (all-trans))
- Ovol2 (ovo like zinc finger 2)
- Ptch1 (patched 1)
- Hspg2 (perlecan (heparan sulfate proteoglycan 2))
- Pax3 (paired box 3)
- Tbx1 (T-box 1)
- Uqcc3 (ubiquinol-cytochrome c reductase complex assembly factor 3)
- Hoxa1 (homeobox A1)
- Pax2 (paired box 2)
- st (shaker-short)
- Gli3 (GLI-Kruppel family member GLI3)
- Pcnp (PEST proteolytic signal containing nuclear protein)
- Tbx20 (T-box 20)
- Six1 (sine oculis-related homeobox 1)
- Gfi1 (growth factor independent 1 transcription repressor)
- Duox2 (dual oxidase 2)
- Shh (sonic hedgehog signaling molecule)
- Hesx1 (homeobox gene expressed in ES cells)
- Tpo (thyroid peroxidase)
- Cachd1 (cache domain containing 1)
- Triobp (TRIO and F-actin binding protein)
- Grb2 (growth factor receptor bound protein 2)
- Foxc2 (forkhead box C2)
- Eya1 (EYA transcriptional coactivator and phosphatase 1)
- Igf1r (insulin-like growth factor I receptor)
- Alg10 (ALG10 alpha-1,2-glucosyltransferase)
- Foxi3 (forkhead box I3)
- Folr1 (folate receptor alpha)
- Myo6 (myosin VI)
- Nr2f1 (nuclear receptor subfamily 2, group F, member 1)
- Pigq (phosphatidylinositol glycan anchor biosynthesis, class Q)
- Gata3 (GATA binding protein 3)
- Krit1 (KRIT1, ankyrin repeat containing)
- Fbln1 (fibulin 1)
- Lmna (lamin A)
- Fgf3 (fibroblast growth factor 3)
- Dlx5 (distal-less homeobox 5)
- Rubie (RNA upstream of Bmp4 expressed in inner ear)
- Gbx2 (gastrulation brain homeobox 2)
- Mafb (MAF bZIP transcription factor B)
- Aldh1a2 (aldehyde dehydrogenase family 1, subfamily A2)
- Thrb (thyroid hormone receptor beta)
- Fgfr1 (fibroblast growth factor receptor 1)
- pal
